Relations of Homo sapiens TMUB1 in curated interaction databases, through Pathway Commons

TMUB1 interacts with ADGRG5 (IntAct/BioGRID) [PMID 28514442, 33961781]; ADRB2 (BioGRID) [PMID 23798571]; AMFR (IntAct/BioGRID) [PMID 21343306, 22119785, 35961308]; APP (BioGRID) [PMID 21832049]; ATP6AP2 (IntAct/BioGRID) [PMID 26496610]; CAMLG (BioGRID) [PMID 20582322]; CANX (BioGRID) [PMID 35271311]; CCDC47 (BioGRID) [PMID 35271311]; CD274 (BioGRID) [PMID 36376293]; CHRNA4 (BioGRID) [PMID 33961781]; CHRNA9 (IntAct/BioGRID) [PMID 26186194, 28514442]; CSGALNACT1 (BioGRID) [PMID 26186194]; CYP51A1 (BioGRID) [PMID 35961308]; DUSP22 (BioGRID) [PMID 27432908]; DUSP3 (BioGRID) [PMID 33961781]; DUSP9 (BioGRID) [PMID 27432908]; EDA (BioGRID) [PMID 26186194]; EDEM1 (BioGRID) [PMID 32423001]; ERLIN1 (BioGRID) [PMID 33961781, 35961308]; ERLIN2 (IntAct/BioGRID) [PMID 21343306, 33961781, 35961308]; FAF2 (BioGRID) [PMID 35961308]; GOLM1 (IntAct/BioGRID) [PMID 32296183]; GOLT1B (IntAct/BioGRID) [PMID 26496610]; HMGCR (BioGRID) [PMID 35961308]; HNRNPH1 (BioGRID) [PMID 26760575].
TMUB1 interacts with JPH3 (IntAct) [PMID 32814053]; KCNJ10 (BioGRID) [PMID 33961781]; KCNK16 (IntAct/BioGRID) [PMID 26186194, 28514442]; KISS1R (IntAct) [PMID 18772143]; LMBR1L (BioGRID) [PMID 31073040]; NECAP1 (BioGRID) [PMID 35271311]; NFKB1 (BioGRID) [PMID 33060567]; NPLOC4 (BioGRID) [PMID 35961308]; NPM1 (BioGRID) [PMID 24240191]; NRM (BioGRID) [PMID 33961781]; PKN2 (IntAct/BioGRID) [PMID 26496610]; RAB7A (IntAct/BioGRID) [PMID 26496610]; RANGAP1 (BioGRID) [PMID 24240191]; RARA (BioGRID) [PMID 24240191]; RELA (BioGRID) [PMID 33060567]; RIC3 (IntAct/BioGRID) [PMID 26186194, 28514442, 33961781]; RIPK2 (IntAct/BioGRID) [PMID 32707033, 33961781]; RNF139 (IntAct/BioGRID) [PMID 21343306]; RNF170 (BioGRID) [PMID 33961781, 35961308]; RNF185 (BioGRID) [PMID 32614325, 32738194, 33961781, 35961308]; RNF4 (BioGRID) [PMID 29180619]; RNF5 (BioGRID) [PMID 35961308]; RXFP1 (BioGRID) [PMID 33961781]; SGTB (IntAct/BioGRID) [PMID 32296183]; SPINT2 (BioGRID) [PMID 26186194].
TMUB1 interacts with STAT3 (BioGRID) [PMID 30610893]; STT3A (BioGRID) [PMID 36376293]; SYVN1 (IntAct/BioGRID) [PMID 21343306]; TAP2 (BioGRID) [PMID 35961308]; TMBIM6 (IntAct/BioGRID) [PMID 32296183]; TMEM14B (IntAct/BioGRID) [PMID 32296183]; TMEM259 (BioGRID) [PMID 32738194, 35961308]; TMUB2 (IntAct/BioGRID) [PMID 28514442, 33961781]; TP53 (BioGRID) [PMID 31867855]; TRA (BioGRID) [PMID 35961308]; TRAF6 (BioGRID) [PMID 33060567]; TRIM67 (BioGRID) [PMID 36215168]; TSPAN17 (BioGRID) [PMID 26186194]; TSPAN5 (BioGRID) [PMID 26186194]; TUBG1 (BioGRID) [PMID 24240191]; UBQLN2 (BioGRID) [PMID 33277362]; UFD1 (BioGRID) [PMID 35961308]; VAPA (BioGRID) [PMID 35271311]; VCP (BioGRID) [PMID 35961308]; WBP1 (BioGRID) [PMID 26186194]; WLS (BioGRID) [PMID 35961308].
TMUB1 is in a complex with AMFR (CORUM) [PMID 21343306]; ERLIN2 (CORUM) [PMID 21343306].